Organism: Mus musculus
Source: Alliance of Genome Resources curated wild-type expression
Aspect: anatomical structure

Genes expressed here (2):
- Ace2 (angiotensin converting enzyme 2): (TS28, immunohistochemistry) PMID:17340620
- Ptprb (protein tyrosine phosphatase receptor type B): (TS28, knock-in reporter) PMID:17360632

Structure: venule endothelium
Identifier: EMAPA:36290
Parent terms: is a venous system endothelium; part of venule
